Organism: Homo sapiens
Source: Human Phenotype Ontology gene annotations

Genes with this phenotype in their diseases (31):
- ADGRV1 (adhesion G protein-coupled receptor V1): Usher syndrome type 2 (ORPHA:231178, very frequent)
- ARSG (arylsulfatase G): Usher syndrome type 3 (ORPHA:231183, very frequent)
- ATP1A2 (ATPase Na+/K+ transporting subunit alpha 2): Familial or sporadic hemiplegic migraine (ORPHA:569, frequent)
- BTD (biotinidase): Biotinidase deficiency (ORPHA:79241, occasional)
- C1QTNF5 (C1q and TNF related 5): late-onset retinal degeneration (OMIM:605670)
- CACNA1A (calcium voltage-gated channel subunit alpha1 A): Familial or sporadic hemiplegic migraine (ORPHA:569, frequent)
- CDH23 (cadherin related 23): Usher syndrome type 1 (ORPHA:231169, very frequent)
- CEP78 (centrosomal protein 78): Usher syndrome type 3 (ORPHA:231183, very frequent)
- CLRN1 (clarin 1): Usher syndrome type 3 (ORPHA:231183, very frequent)
- CNNM4 (cyclin and CBS domain divalent metal cation transport mediator 4): Jalili syndrome (OMIM:217080, 1/6)
- ESPN (espin): Usher syndrome type 1 (ORPHA:231169, very frequent)
- HARS1 (histidyl-tRNA synthetase 1): Usher syndrome type 3 (ORPHA:231183, very frequent)
- KCNV2 (potassium voltage-gated channel modifier subfamily V member 2): cone dystrophy with supernormal rod response (OMIM:610356)
- MT-TS2 (mitochondrially encoded tRNA serine 2 (AGU/C)): Usher syndrome type 3 (ORPHA:231183, very frequent)
- MTTP (microsomal triglyceride transfer protein): Abetalipoproteinemia (ORPHA:14, occasional)
- MYO7A (myosin VIIA): Usher syndrome type 1 (ORPHA:231169, very frequent); Usher syndrome type 2 (ORPHA:231178, very frequent)
- OPA3 (outer mitochondrial membrane lipid metabolism regulator OPA3): optic atrophy 3 (OMIM:165300, 9/9)
- PCDH15 (protocadherin related 15): Usher syndrome type 1 (ORPHA:231169, very frequent)
- PDZD7 (PDZ domain containing 7): Usher syndrome type 2 (ORPHA:231178, very frequent)
- PRPF3 (pre-mRNA processing factor 3): retinitis pigmentosa 18 (OMIM:601414)
- PRRT2 (proline rich transmembrane protein 2): Familial or sporadic hemiplegic migraine (ORPHA:569, frequent)
- RLBP1 (retinaldehyde binding protein 1): Newfoundland cone-rod dystrophy (OMIM:607476, 23/24)
- RP1 (RP1 axonemal microtubule associated): retinitis pigmentosa 1 (OMIM:180100, 5/18)
- SCN1A (sodium voltage-gated channel alpha subunit 1): Familial or sporadic hemiplegic migraine (ORPHA:569, frequent)
- SLC25A46 (solute carrier family 25 member 46): neuropathy, hereditary motor and sensory, type 6B (OMIM:616505, 1/6)
- UBAP1L (ubiquitin associated protein 1 like): Zeitz-Han retinal dystrophy (OMIM:621558, 2/2)
- UNC119 (unc-119 lipid binding chaperone): cone-rod dystrophy 24 (OMIM:620342, 1/1)
- USH1C (USH1 protein network component harmonin): Usher syndrome type 1 (ORPHA:231169, very frequent)
- USH1G (USH1 protein network component sans): Usher syndrome type 1 (ORPHA:231169, very frequent)
- USH2A (usherin): Usher syndrome type 2 (ORPHA:231178, very frequent)
- WHRN (whirlin): Usher syndrome type 2 (ORPHA:231178, very frequent)

Genes in whose patients this phenotype was looked for and not seen (1):
- AFG3L2 (AFG3 like matrix AAA peptidase subunit 2): optic atrophy 12 (OMIM:618977, 0/1)

Further genes annotated to more specific terms (80):
ABCA4, ACO2, ADAM9, AIPL1, ATF6, CACNA1F, CACNA2D4, CDHR1, CFAP410, CFAP418, CFH, CFI, CLN3, CNGA3, CNGB3, CRX, CYP1B1, CYP4V2, DNAJC30, DNM1L, DRAM2, EFEMP1, ELOVL4, FDXR, FLVCR1,
FSD1L, GNAT2, GUCA1A, GUCY2D, HGSNAT, HKDC1, HLA-A, IDH3G, IMPG2, ITM2B, MCAT, MECR, MFN2, MFSD8, MT-ATP6, MT-CO1, MT-CO3, MT-CYB, MT-ND1, MT-ND2, MT-ND4, MT-ND4L, MT-ND5, MT-ND6, MTRFR,
MYOC, NDUFS2, NMNAT1, OPA1, OPN1LW, OPN1MW, PDE6C, PDE6H, PITPNM3, POC1B, PPIB, PROM1, PRPH2, RAB28, RAX2, RBP3, RDH5, RHO, RIMS1, RP2, RPGR, RPGRIP1, RTN4IP1, SAMD7, SEMA4A,
TIMM8A, TLCD3B, TMEM126A, TRNT1, TTLL5

Phenotype: Scotoma
A regional and pathological increase of the light detection threshold in any region of the visual field surrounded by a field of normal or relatively well-preserved vision.
Identifier: HP:0000575
Parent terms: is a Visual field defect
Child terms with annotated genes: Centrocecal scotoma (13); Central scotoma (76); Pericentral scotoma (2); Paracentral scotoma (8); Ring scotoma (10); Arcuate scotoma (1)
